MMP14
Homo sapiens, miEAA, miRTarBase mature

microRNAs (11):
- hsa-miR-10a-5p
- hsa-miR-133a-3p
- hsa-miR-133b
- hsa-miR-143-3p
- hsa-miR-145-5p
- hsa-miR-150-5p
- hsa-miR-181a-5p
- hsa-miR-193a-3p
- hsa-miR-22-3p
- hsa-miR-24-3p
- hsa-miR-335-5p
